# NCI-60 Cancer Cell Lines

Organism: Homo sapiens
Source: Enrichr library Enrichr Libraries Most Popular Genes
Set type: genes that appear most often in gene set libraries or data types
Resource: http://amp.pharm.mssm.edu/Enrichr

Genes (166):
HFE, DTX3, TTLL5, COQ7, ICOSLG, NKTR, SH3BP2, PDE4A, CYP2C9, MLLT10, RBM3, COA1, RBPMS, TRIM14, PSME4, CREM, HNF4A, TAF1C, APBB2, CTBP2, PTGER3, FGFR2, SIK3, NFX1, TAF9B,
PRDM10, TRIM38, CPT1A, MRTFA, TNK2, RAB2A, PDE4DIP, EPS8L1, GNAS, MECP2, TSR3, MEF2A, EGFR, CFLAR, BRAP, CNOT4, MPZL1, CACNA1G, IQCK, PDCL, PCIF1, SNX1, SMARCA2, ABI2, DNAJC16,
CALM1, PCM1, EXOC7, BAZ2A, GPM6B, SLC24A1, DNAJC4, TOX4, ITGB3, SCAMP1, HNRNPD, CALD1, ZC3H7B, BMP1, LPCAT4, SPHK2, NRF1, SQSTM1, ZNF783, SOS2, LAMA4, PTN, MTF2, RHEB, ING1,
DOP1A, SMAD3, MTAP, KAZN, TFPI, OGG1, AAK1, SPTLC2, UBE4B, PART1, SLC35E1, CDK13, ICA1, TRIO, PLEKHG3, ZCCHC14, PML, ZZEF1, RBM8A, CDC42BPA, EPOR, NCAPH2, SPTBN1, L3MBTL1, NF1,
FZR1, ACOX1, SRSF7, CEACAM3, PLD1, TRD, PDLIM4, CDC42EP2, CDC42, AFDN, NCOR2, ITFG2, ZFPL1, EIF5B, SCAND2P, SLC4A7, MTMR9, KLF12, NF2, ALMS1, LGALS8, GRK6, RRN3P1, GTSE1, MCM3AP,
SMARCA4, MAP2K5, DST, CREBZF, N4BP1, SNTB2, WIPF1, TPP1, RECQL5, DCAF15, GPR107, NAB1, ATP2C1, COL4A3, PICALM, FBLN1, ESR1, DKK3, BLTP1, DNPEP, MAPK11, COL1A1, SLC11A2, ERAP1, PDLIM5,
IDS, BTRC, AK2, GRSF1, PBX2, DOCK9, EDA, DDX28, RIN3, RUNX1, DTNA, SFTPB, ARHGEF12, TRAPPC10, SP110, UBE3A
